PMC9207509-DataSheet 1.docx-3-FOXK1 FOXK1
Homo sapiens, Enrichr library Rummagene transcription factors

Study: PMC9207509
Set type: gene sets mined from supplementary tables of open-access papers
Resource: https://rummagene.com/

Genes (153):
HOXA3 HDHD2 GPRIN3 GPR180 FPR3 GNG12 GOLGA2 GHRL GRIN2A GTF2H5 GATM HAS3 GLYAT HECTD1 GUCY1A1 GJA5 GFRA1 GHSR H6PD FPR2 HEXA GNG7 GLG1 GLI3 HNRNPCL4
GATAD2A HSD17B1 GPX2 HHLA1 GBP5 HECW1 GTF3C3 HSPA14 GEMIN8 GPIHBP1 GRIN3A FYTTD1 GFM1 HNRNPC GLS GTSE1 HEXIM2 HCFC2 GSX1 GDE1 GMCL2 GPHA2 GALK1 HEATR1 HIRIP3
GLTP GOPC HNF4G GRIPAP1 GRIN2B GLYCTK FRMD8 GATAD1 GBP3 HACE1 HNRNPR GMIP HIBADH HMX2 HNRNPK HM13 HDAC11 HELZ HBS1L FYB1 HNRNPCL1 FOXRED1 SLC71A1 HDAC4 HNF4A
HNRNPCL2 FRMD8P1 HNRNPUL2 GPR155 GALK2 GPR158 FRZB GMCL1 FOXN2 HOMEZ JPT1 GATAD2B GSG1 GTPBP1 GRPEL2 HOXB1 GORASP1 GALM GNAS GUSB SLC71A2 FUNDC1 GTF3A GPD2 GFI1B
GRB2 GDI2 FSTL1 HDAC7 GLIPR1L1 GPSM1 HORMAD1 GATA6 GGT7 HIPK2 GTPBP8 GATC HERPUD2 HSF5 GADD45GIP1 HIGD1A GPR39 HINT1 GIMAP1 GNPNAT1 GPX8 GDNF GAPVD1 HS2ST1 FOXP3
GJC1 GBP1 HNRNPA2B1 GABPB2 HIVEP2 GEMIN6 FOXO1 GGT6 FXR1 HMGCLL1 GAB1 HMBOX1 GALNT10 GOLGA7B GBP2 GTF3C4 HP1BP3 GIMAP7 HAGHL GSK3B GPR83 GRAMD1A HEPACAM2 GNAI1 GPR68
GLIS3 ADGRF3 GMDS
